EGR1 (early growth response 1) (part 5 of 6)
Homo sapiens, GTRD 20.06

Method: at least one ChIP-seq meta-cluster of the factor in the promoter, -1000 to +100 bp from the transcription start site

Bound genes, continued:
ZCCHC10, ENSG00000261485, GRPEL2, PAK1IP1, PABPC1, ACO2, PSAP, EFR3A, LPAR5, PEX5, OSMR, RAB2B, DET1, SNCAIP-AS3, AC009097.4, PMAIP1, PREX1, ZDHHC2, CDH2, MTMR12, P4HTM, NRIP3-DT, ST3GAL5, EAF2, CERCAM,
DPH2, CSKMT, FHIP1A, FLT1, CLCN3, PLXNB1, ABCC4, SPATA17, ENSG00000272145, RNF216, AC079313.2, NRAV, NDUFA9, FARSB, MATN1, VSNL1, NIFK, ENSG00000250385, DIPK2A, MARCHF8, WASHC2A, ITPRIPL1, IRF1, AL513320.1, LOC105369885,
HARS2, SOCS3, LOC105374796, ENSG00000267334, CTSD, JOSD2, ATP2B1-AS1, PISD, MIR4458HG, FKBP15, TMEM126A, ENSG00000270578, KMT2D, AL021707.8, AC009403.2, DOK7, FN1, ENSG00000268412, ISOC2, AC104123.1, INIP, RAB11FIP2, GAPVD1, ENSG00000259275, ENSG00000261202,
RFK, BCDIN3D-AS1, SNX1, ARHGEF39, MTO1, TJAP1, MOSPD3, TMEM128, AL031665.2, COX7A2, DAZAP2, HUS1, HES7, EP400P1, PPFIA3, SF1, ABCC1, AC005229.4, SLC35B3, RTBDN-AS1, GUSBP1, GLCE, COMMD1, FGF2, AC079352.1,
SNORD45C, AL157888.1, METTL26, AGBL3, MIR6813, ENSG00000255139, RCC2, TUBA8, MYO1F, ENSG00000230313, ABI2, LMBR1, ATF7, RN7SL503P, SMAD4, CTSF, TMEM39B, PDF, FIGNL1, RPL29, PTPN3, RN7SL239P, CLASP2, AC132872.2, CCDC42,
SCN2A, CFAP418, GPAA1, SHANK2, ABCF2, ZNF37A, N4BP3, MFF, UBP1, LIX1L-AS1, SEPTIN9, ENSG00000224277, ADGRL2, BBS12, ENSG00000228624, ENSG00000230091, ENSG00000230098, RMI2, SH3PXD2B, GPSM1, BMP2K-DT, KL, WIPI1, IGF1R, IFT172,
TRIM33, AL158211.3, AC073343.2, MIR4757, GPC5, CCT6P3, FAM149B1, ENSG00000253196, ZNF236-DT, PAOX, DEDD2, LRRC56, SPMAP2, ZFP36L2, SFXN3, ITIH3, SLC60A2, OXTR, ENSG00000204011, SMUG1, SERPINA7, DCTD, ZRANB2, ADAM9, PPIL2,
AC007637.1, SMO, UGGT1, CBL, ERCC2, INPP1, TRNAU1AP, C2CD5, SLC2A4, IRF5, SUPT3H, B3GNT5, IMPDH1, FLJ38576, MARCHF4, LYPD1, PARL, ZMIZ1, GDE1, AL500522.1, TTC34, ZNF497, LOC122526780, PCTP, NYAP1,
BCL6, BBS2, MMACHC, AC011373.1, ENSG00000272273, AFF4-DT, ZNF555, SGTB, LMAN2, SENP8, ZNF793, NXPH4, P4HA1, IL15RA, LIAT1, MT-CYB, C2orf68, LRP6, RPL23AP5, RPL27A, ZNF594, LOC124904039, ENSG00000224563, NME1, FBXO30,
RNF130, ENSG00000279539, ENSG00000254762, SERGEF, MIIP, HDAC8, AC103952.1, BEX2, IGSF6, ATAD3A, TATDN1, WDR35, H2AC16, LINC01115, ZPBP, WDR12, MIR4257, ARPC5, SLC12A2, AC009812.1, GRAMD2A, RNF44, ZC3H15, TRAF7, ENSG00000280603,
GPR137B, AC108488.1, COG4, RNF20, ZNF321P, SVEP1, UBA52, WBP2, TMEM277P, ENSG00000271959, RPPH1, ENSG00000100101, TWF2, NKAPD1, NPPB, ENSG00000224565, CC2D1A, H2BC13, ABCD1, AL592166.1, ENSG00000278822, RNU6-826P, MTA3, ENSG00000229386, FSTL1,
UBC, AC023825.2, PLIN3, ZNF415, IGLVI-70, ENSG00000279809, ENSG00000120341, AP4B1, ASAP2, TLCD2, ENSG00000260007, CDK5RAP2, RAB27A, CBLB, MIR647, LPGAT1-AS1, APBA1, ENSG00000262633, NSMCE4A, ENSG00000278020, FBLN1, SOST, ENSG00000233058, EPB41L4B, SHROOM1,
RFX8, WT1, C21orf91, KDM2B, KSR2, TMEM250, KIF3B, SLC17A9, NREP, SLC35D2, ZNF609, HOXC4, UVRAG, ENSG00000253072, MBL1P, SH3BP1, KCTD18, CISH, RCC1L, TANC1, ENSG00000266648, ALKBH7, AC074099.1, TTC9B, MRPS5,
ENSG00000260443, CMTM7, AP5Z1, CALCOCO2, ESAM-AS1, RPL4, AC093591.2, AC137590.2, IL4I1, KIF18A, NDRG1, ENSG00000260430, CDKN2B, GDF7, ZNF684, DKKL1, NETO1, EIF4E3, LPCAT1, TMEM82, DRC2, ZNF891, ENSG00000272916, NXNL2, TRAPPC5,
ZNF608, PDXP-DT, DYNC1I2, SLC37A3, RAD51AP1, ENSG00000279306, INPP5B, HTATIP2, SREBF2, MIR8089, RAB30, CD63, CCDC141, LGR5, SEMA3D, EME2, SLC49A3, PLAT, RAB22A, NCS1, MIR375, ANKRD6, CCT2, ENSG00000226944, ENSG00000262099,
NFATC2IP, FNDC1, AASDHPPT, PHETA1, AL356414.1, FAM227A, ACSL5, CRPPA-AS1, ZDHHC8, BLTP3B, PDCD7, ZNF639, SECISBP2, ESS2, ENSG00000272994, TENT5A, NME2, LINC00229, KDELR2, NQO2, SPATA1, SH3YL1, FNDC11, DAPK2-AS1, ANAPC10,
SPECC1, RPL34, MAP3K1, SRCAP, AC016737.2, AC112220.2, RAB38, NAAA, ENSG00000236939, MT-TQ, PEF1, ENSG00000229020, EIF4G3, LEFTY2, AC008760.2, P2RY11, MPRIP, ENSG00000259742, PRRG1, RAB11FIP1, GNAO1-DT, PDZD7, TIAL1, ENSG00000255144, PAXIP1-DT,
CLUH, TNS2, IRS1, PSMG2, SKIC3, DLX1, DYNC2I1, CHMP1A, LINC02593, ENSG00000196295, TRIM35, OSBPL7, APOO, ZNF521, MIA3, MAP4K4, FBXO48, APOBR, AP000769.2, CDC42SE1, LRRCC1, INPP5E, NAGA, ABCA3, ENTREP2,
DNAH14, IL17RB, LINC01558, ANGPTL6, AGAP3, GSDMD, PTMA, ZNF267, AL592424.1, CCDC59, MIER2, TOP1, PAXBP1-AS1, MIR3680-2, GREB1L-DT, MIEF2, ENSG00000233225, TFAP2B, C10orf53, ENSG00000251276, ZBED5-AS1, LOC101928894, AOC4P, MIR4645, RCN1,
ENSG00000276229, PAIP2, ZNF136, LRRC4B, FOXP1, GBX2-AS1, ENSG00000280304, XXYLT1-AS1, ENSG00000280194, HOXC10, ENSG00000230530, WIPF3, PPP1R42, NEMP2-DT, MDC1, RRAGD, MAP2K3, GLS, CSK, SSR1, CHRM3, ENSG00000241439, B3GNT2, BAP1, GPATCH3,
IGF2-AS, NMD3, PHF2, DDX10, CDH23, ROR1-AS1, IFNGR1, CHD8, SNORD95, ADAM22, PIDD1, ENSG00000280426, RN7SL2, ENSG00000235813, SLC17A5, EIF4E1B, TLN2, AC104417.2, AL121929.2, BRD7, NXN, IZUMO1, ENSG00000237797, AC003991.1, MCM8,
NPIPB2, ACTR3, ODC1, ENSG00000251445, S1PR5, RAD51D, SAMHD1, NIPBL, MBTD1, DIS3L, KLHL12, ENSG00000259080, SERINC1, CTSA, SLC6A15, ZBTB1, TFIP11, SP2, BIRC7, C9orf43, TIMM22, DUBR, GCGR, RCSD1, ZNF674,
AMZ2, AC087280.2, IKZF2, CRYZ, BTN3A2, MIATNB, ESF1, IL6R, BORCS7, ITGA3, DENR, ABHD17A, ZNF358, CTR9, TLNRD1, ENSG00000228506, MOSPD1, LINC01366, UBXN6, SNX30-DT, RANBP1, PRPF18, RAB8B, ENSG00000271609, DDIT4L,
AMOT, DEPDC1-AS1, MRPL34, EIF2B5, AL117332.1, SLC2A1, TRPV4, C19orf47, DENND5B, TFB2M, NCAM1-AS2, ADGRB1, ENSG00000256030, TRHDE, ITGA7, PIERCE1, ANKRD10, ZNF623, NPC1, GBA1, SLC35E4, ZNF529-AS1, IKBIP, ATP1B2, KISS1R,
GTF2B, TUBA1B, TSSK6, LINC03048, MT-TI, SFI1, MAML2, AP003064.2, ABCC11, CYTH2, TRIM13, NOP35P1, SNORA24, JADE3, TRA2A, ZNF613, ZFP41, FAM171A2, KCNH3, LIG3, GOT1-DT, SCAMP1, NAALADL2, USE1, ENPP1,
MEX3C, ENSG00000277108, AC007686.3, CRELD2, AC106874.1, EBF1, MRPL50, ENSG00000271857, GAS6-DT, NIPAL1, CT75, GLS2, PPP1R14B, ENSG00000259774, BICRAL, CNIH3-AS2, MFAP3, PRNP, MCUR1, TMCO4, SLC25A24, PPP3CB-AS1, GPR3, CCDC163, GPHRB,
RNPEP, ENSG00000251405, NBPF19, RAD17, EWSAT1, MCTP2, TIA1, CCSER2, MMP2, COQ7-DT, GEMIN8, AC016257.1, ULBP3, CCL26, KCNJ15, ENSG00000279183, PODNL1, RTL8B, CDH15, AP002856.3, AC008763.1, HAUS2, GABRQ, HSF4, EXOSC2,
CSNK1A1, ATP5MF, PCYT1A, MALT1, OPA3, ZNF260, RRAGB, ADAM28, PSMD7, AL355075.4, BLOC1S2, ENSG00000283233, MED30, CHCHD4, KANSL1, CSF3R, SPECC1L-ADORA2A, PHAF1, IDH3G, PAGR1, ERBB2, ECI1, AMHR2, RPL26P13, ARHGAP5,
STPG1, TCP1, AL359979.1, SLC8B1, GUCD1, PPARA, ENSG00000226355, DENND4B, XCR1, ALAS1, AC008750.5, RIIAD1, AC069185.1, PPM1A, ENSG00000279584, ENSG00000263212, GSTP1, SIGMAR1, VCPIP1, ZNF546, MIR4491, H4C8, DPY19L2P2, MGST1, ADGRE5,
TTLL12, NEDD8-MDP1, PAN2, SLC25A5, HAS3, LINC02410, TEX15, LINC02569, WDR4, PTPRT, SH3RF1, YBX2, SNORD60, EIF1, ABTB2, NUP62, AP001267.1, CSTF2T, LOC105373974, N4BP2L2, FCAR, NOTCH1, GARIN5A, TWF2-DT, NBPF12,
ENSG00000267120, ZKSCAN1, LINC01409, ANKRD20A11P, VPS35L, MAPK8, SLC25A13, KCNC1, BST1, NFKBIA, BLOC1S4, ENSG00000279753, ENSG00000225264, AC005154.3, AP1M1, DCTN5, MAP3K11, PLA2R1, EFCAB12, APOC1, MTRF1, ENSG00000267282, H1-5, MAP3K3, LPCAT3,
CEP128, ENSG00000250349, ZIK1, TRIM14, LSR, MGAT3-AS1, TUT4, CPSF3, TK2, AC001226.1, MAP3K2, ENSG00000265233, APEX1, STAG1, ALG9, MYNN, RNF103-CHMP3, MNX1, ARID4A, ENSG00000230500, PPWD1, CHFR, ENSG00000272980, FAM107B, MIR125B1,
SSH2, FAM86GP, ZNF570, AC090607.5, ALKBH5, SNORA71D, RXYLT1, UNC5B-AS1, BLCAP, EME1, TEX54, GALNT2, DCUN1D1, SLC29A1, MON1A, ZFP69B, AL359182.1, SLC25A25, POLK, WTAPP1, FANCB, LOC124904795, LOC124900449, DCTPP1, MLLT10,
PALM3, RAB4A-AS1, ENSG00000274874, GOSR2, FGGY, FDXACB1, ESCO1, NFATC3, ENSG00000280571, ASB5, IFT70A, STN1, LINC01451, ARNT, BRI3, VCP, UBE2V2, AF213884.3, H2AC11, JAKMIP1, AC068389.2, TMEM139, SLC25A12, AL353803.4, LINC01016,
ENSG00000235988, SLC12A4, CCDC146, PRKAR1B, ARG1, AGMO, EPCAM, METTL3, VAC14, VPS9D1, USP24, SAMD4A, PRXL2C, KIF2A, CRYBG3, HMGN3-AS1, RPS2P21, MAP3K9-DT, MAGOH-DT, AC015802.5, SEMA4A, ZNF580, CFAP53, PRSS22, ENSG00000133808,
BFSP1, LIG4, RPS24, TMEM184A, LRP5L, C5orf47, RPL7A, SPRYD4, LOC730098, CTDSPL, ENSG00000273249, AC018450.1, RGL1, ENSG00000278200, UBA5, PTBP2, NEURL1B, RNA5S17, TGIF1, BTN2A2, KBTBD6, ENSG00000254610, SERTAD3-AS1, RNU6-696P, SGCE,
CEBPZOS, MARK3, VPS13C, ZNF212, ZNF764, SAILR, PRKACB, KATNAL1, SEMA3A, ABHD16A, STX5-DT, MMP8, AL355490.2, AIMP2, ENSG00000235050, ANKRD60, GREB1L, PLAAT1, ENSG00000214646, CMKLR1, SELENOF, RPS26, TSEN2, ZNF445, AC005632.3,
HOXB9, WRAP53, ENSG00000282728, RUNDC1, DNAAF3, STX11, DUSP16, MIR670, C3orf80, MYL6B, ECE1, CPB2, SLC1A3-AS1, SPECC1L, ZNF418, SDHA, NIPAL4, ABCC12, GRB14, PXMP4, FER, MTCYBP8, PRPF31, STARD4, ERBB3,
AL445531.1, ENSG00000269019, RAB13, NCOA7-AS1, ACTL6B, FAS, ENSG00000277922, SPTBN1, JADE1, ZNF653, CCNY, ENSG00000231471, FXYD7, TTC5, OBSL1, LOC105373390, PDCD6IPP2, ZNF654, SOCS7, ENSG00000246283, EDA2R, PARM1, ZSCAN32, ENSG00000262302, USP10,
ENSG00000249898, AP2A1, ZNF525, AC010198.1, HSD17B10, MISO1, PPP1R10, TDRKH, ENSG00000225975, FADS3, FEM1B, DYNLL1, SLTM, MKRN1, ENSG00000245261, SP9, ZC3H18, LINC01852, TYROBP, CCDC138, ENSG00000263293, RRP15, DMRT1, ENSG00000214826, UBXN11,
UHRF2, SMCR8, KCNQ1OT1, SCAF8, AL357078.1, KLF4, TEX26-AS2, AC011495.2, RNF31, TMEM54, WDR59, AC104389.2, NAA80, ZNF628, RPL13A, TNC, ANKRD35, LARS1, ZNF185, OSR1, MEAK7, FTHL18P, PPP4C, MYBPC1, FIGNL2-DT,
KATNA1, AKIRIN1, PRR11, ANXA9, LEPROTL1, ENSG00000215464, AP000692.2, AC008738.2, APLP2, ENSG00000236333, ENSG00000280167, HCG18, LOC124902769, ENSG00000271784, IDH3A, SFRP5, LMX1B-DT, ARHGEF18, PIK3CA-DT, AP3M2, SNHG19, ENSG00000254732, TAF11, ENSG00000276670, ILKAP,
INTS3, ATP5MK, NMRK2, TAF3, EFNA4-EFNA3, FABP6, CPED1, LOC105373496, RRS1-DT, RNU2-63P, GRB2, CSPG5, CCNI, ENSG00000265451, GGT7, PLK1, SERPINA3, GAU1, CAD, ISOC1, PSMD14-DT, PCGF3-AS1, EIF2A, ENSG00000227775, PSMG3-AS1,
RPUSD1, MGAT4B, ATG7, SLC52A3, TTYH1, UGP2, MAT2B, ENSG00000238173, NEMP1, AC004771.4, ENSG00000141858, ZNF687, NOL10, SNORA57, HRH2, TRIM62, AC092117.1, ENSG00000273062, AFDN, TAB1, RPS21-DT, EMSY, ZFAND4, RARA, MIR4777,
AL513314.1, ENSG00000174840, AL139424.1, TOX4, SNPH, AC233280.1, ENSG00000253582, SVBP, ENSG00000277599, ATXN2L, SCARF2, AC091979.2, ENSG00000279708, SLC71A1, CCL7, TRANK1, AGPAT1, DYNC2LI1, AC067750.1, PXT1, GAS2, LPIN1, ZNF230, ZCCHC12, SNRPB,
LRRC4, RNU6-564P, PLXNA3, VILL, ENSG00000250692, MICB, PGAP1, PMP22, ENSG00000158747, RPL10, PRO1804, ENSG00000272195, ZIC1, FAM86JP, MORN4, TSEN54, TMEM121, AC008825.1, PLEKHO2, ENSG00000188185, CDK10, CCSAP, KIF3A, BAZ2B-AS1, HSPH1,
CDK17, PWP1, SELENOH, ETV6, APMAP, SHISA7, ENSG00000258677, TTC21B, TSC22D3, TXK, GNB1L, TARS1, LOC101928893, FOCAD-AS1, POMT1, SMG1P1, LRP2BP, TP73, SLC24A1, ENSG00000260861, ZUP1, AC116021.1, AC116036.2, DYRK1B, RBM12,
RNF181, LINC00479, MBD2, FLNC-AS1, POLG, HEPH, YWHAG, ABHD14A-ACY1, PCBD2, MOK, ZNF460-AS1, DSTYK, ATP5MC1, ADISSP, PSMC3IP, RPS4XP16, ENSG00000261595, ACSS2, LOC389602, PCDH7, PRSS8, MOCS2-DT, S1PR2, PRR15, MECR,
TBC1D32, PDE11A, HNRNPL, LRRC3-DT, YTHDF2, RMP24, HNRNPAB, COPE, RB1CC1, MBTPS2, SRSF12, ADAR, MIR3199-2, FBXO43, METTL15, NUDT11, EMILIN1, ENSG00000252284, APBA3, MAP3K6, OSBPL3, ZNF785, C8orf33, EPHA5, ZMPSTE24,
FZD4-DT, IRX3, CAV1, RTRAF, TFPT, LRFN5, LYZL2, MYL6, PLXND1, NLN, NPAT, MTTP, LINC01285, TOMM70, ZBTB33, WWP2, GAS1, AC103702.1, ENSG00000230955, CUX1, C10orf88B, PNPLA8, DGAT2-DT, NCKIPSD, RUVBL1-AS1,
KCTD17, RNF217-AS1, FOXA2, MNAT1, GATAD1, NFYC, PNN, TMEM214, BCAT1, ADRA2A, KLK13, LILRA2, MAPK6, DMRTA1, LOC105370792, MTPAP, HHAT, ENSG00000258924, BCL2L11, AF111167.1, SYTL4, PPP1CA, MIR3180-4, DUSP14, ZC3H10,
ANKRD17, CCKBR, GFY, TBC1D5, CALCRL, LINC00960, MIR3187, C1QTNF12, ENSG00000234689, AC004053.1, ADNP2, ENSG00000274934, AC090559.2, HELLS, TSG101, AC020765.2, YEATS4, SHB, SREK1, ALS2, SNRPB2, MITF, SUCLG2-DT, CHD9, SF3B5,
MED10, CGB7, C1QTNF8, RNF166, RNF170, ABL2, RTBDN, KYAT1, AC083900.1, LOC100128059, GGACT, EEA1, PTOV1-AS1, PRKAA2, MOCS1, FNTB, UAP1, LIN9, ENSG00000223478, NME6, SAMMSON, WDR1, RBMX2, SLC39A6, ENSG00000264920,
XRN1, SNHG29, KRTDAP, OPN3, ENSG00000205464, PYURF, PA2G4, ZNF530, TENT2, ENSG00000260281, RBM3, ENSG00000235042, KLK6, POFUT2, PTPN6, ABHD10, ARIH2, NEMP2, CYRIB, GCC2, RNF111, SLC25A51, ZNF34, LOC100128293, ZNF165,
ELFN2, RBPMS2, MAP2K4P1, TMEM184B, LINC01504, PSMC2, GAN, NSMCE3, SELENOT, RMC1, RNU1-93P, CCDC8, TMEM179B, RBM28, ENSG00000272822, ORC5, AC068418.1, FAR1, SLX4IP, PHACTR2, CHIT1, ZBED5, YARS1, ADAMTS12, MBL2,
RMND5B, LRRN1, ENSG00000266969, MUC12, SNORD49A, MIR5691, DYSF, AC006369.2, KBTBD3, LOC101927839, PIGH, AC243960.3, PIAS3, AC006449.6, CACNA1B, TPSP2, ZC3H12C, NABP2, PDGFA-DT, KRAS, MIR135B, SDF4, EIF4A3, KLF11, RN7SL850P,
ENSG00000280140, GTF2I, NEU4, CLSTN1, TUBGCP5, CSTF1, POLR2G, RESF1, GGA2, ZNF428, ENSG00000241383, AL391262.1, ENSG00000258674, MRPS18A, RPE, UMODL1, XXYLT1, RNVU1-2A, BMF, PARGP1, ZFP37, ENSG00000221879, ATP2A1-AS1, OVOS2P, PDIA6,
DOCK7, UBL3, TMEM11, IPO5, TMEM69, CUL1, ENSG00000272297, PFKFB3-AS1, ENSG00000257303, FUS, TMEM265, LOC105375589, IFITM1, FRMD4B, TMOD1, AC021188.1, AC080013.5, SEPTIN9-DT, HSD17B8, APOL3, WNK1, MROH6, POLQ, MICOS10-DT, CEBPA,
SKAP1, CUL4A, KIF22, ENSG00000279799, LNPEP, PAK4, ARPC1B, GAL, IQCC, DPY19L4, CYP2R1, ANXA3, EAPP, SAP30L, ENSG00000258256, SNHG15, GABPB2, RPS3, LINC00668, TMEM203, STK26, JMJD8, KCNQ1-AS1, ENSG00000283151, LRIF1,
GNB1-DT, ENSG00000281501, ENSG00000271918, C2orf42, ENSG00000120709, AC022509.3, IGFL4, ENSG00000279628, WT1-AS, AC137630.3, FLJ13224, ID2-AS1, BATF2, PTPA, CCDC191, ARL15, ARHGAP42-AS1, ZNF630, SNTB1, FER1L4, HMGN1, ABLIM2, IL5RA, LINC00543, ROCK1P1,
PLK5, ZNF473-AS1, TSNAX-DT, CEBPZ, SPN, NEUROG2-AS1, ALDH4A1, KTN1, RAB8A, POLR3E, ENSG00000273299, ENSG00000228801, ZNF45, AC009148.1, WBP4, ENSG00000279187, PCAT7, RPL21P43, AC138904.3, SAMD11, LRRC46, WWC2-AS2, LOC105370103, GRPEL1, ST6GAL1,
ENSG00000260000, KIF2C, LTC4S, MMP16, ACD, AC026471.4, MIR4466, FOXL2, TTC41P, GGPS1, USP27X, SUB1, MIR148A, NAPG, ENSG00000271949, AC022098.2, THAP4, TLN1, DUSP12, AC090907.1, C3, IER3, TBC1D13, PTP4A3, FCF1,
ENSG00000249740, ENSG00000260778, CT47C1, SLC30A5, CST3, FBXL19-AS1, PPP4R3A, ANKRD49, VGLL4, MICOS13, NPM3, AC091212.1, FUBP3, SYPL1, DESI1, ENSG00000229921, IGLV6-57, NPAS1, CRIP1, CYP7B1, ZBED3, UIMC1, ENSG00000267324, RDH10, ENSG00000266202,
PAK5, MYO6, TWF1, SYT1, ENTR1, SGMS2, SNX10, C11orf71, CLDN3, ENSG00000272562, GSTCD, LMAN2L, CHST7, TLE6, HSPBAP1P1, FBLN2, SLC12A9-AS1, LOC107984948, AC011445.2, GEMIN4, KANSL1L, PRPF6, ANGEL1, SMAD5, ZNF75A,
MCM5, AC022034.4, NHSL1, MADD, SNHG28, ANKRD17-DT, SPPL2B, TELO2, ENSG00000272502, FAM222B, PSMC1, ENSG00000221990, SRP14-DT, FTX, CAMK2B, INSIG1, FBXW5, MOSPD2, HTR7, UCHL1-DT, AC026458.2, TRAF1, GDF10, ETFDH, NUDT15,
RPS6KA4, SHC4, NPR3, RAD52, PCNT, SMIM15, PARP16, ACBD7, H2BC12, DCAF7, HNRNPUL1, MT-TG, NDUFB9, GSK3B, LINC01396, PDSS1, ENSG00000261235, RPS20P33, GRHL1, PIEZO1, AFTPH, PC, NEBL, GFOD1, AVPR1B,
ZCCHC4, ENSG00000205018, KLHL5, CAPN7, NINL, KCNC4-DT, DNTTIP2, IFNAR1, AL118522.1, SHLD3, CNOT8, ENSG00000186854, ICMT, APTX, ANAPC7, CTBP1-DT, ZNF852, ENHO, NOCT, MED14, SLC9A3-OT1, OTUD7A, NEUROD1, ENSG00000242242, BAK1,
RNF182, FBXO6, ENSG00000283142, ZFP64, ACP2, LINC00491, FAM185A, HLX-AS1, PDE3A, ENSG00000275198, ACOT7, UBE2E2-DT, DOK1, SDC3, HNRNPA3, CDIN1, TRABD, GDA, TMEM74, ZFP90, ZNF793-AS1, RNF145, EPB41L2, AARD, ANAPC15,
RTL8C, BCL2A1, ENSG00000239523, LINC02202, TNK2, ADCK5, PAAF1, SLC27A2, GCATP1, CLMP, PEX11A, PNOC, PANX1, AGO3, HRAS, TMUB1, OLMALINC, MFAP1, PIWIL4, HPDL, ENSG00000267140, LMTK1, KDM4B, ETF1, AP4M1,
E2F1, IFT25, OGDHL, ATP8B4, KIF11, BTK, CCN5, PARP2, WDR89, AC078883.2, SMAD9, GPRC5A, ENSG00000258967, TTLL10, TCAIM, SVIL, TNFRSF1B, RNU2-6P, TRAK2, HSD52, PDLIM7, CLPX, ARRB1, ZNF343, ENSG00000272269,
FAM21EP, SPDL1, HSPG2, MRPL14, ALG12, PTENP1-AS, EXO1, ODF2, KCNJ10, AL451007.2, RAVER1, ETFA, SRP54, MIR4441, APOLTP, GIPC1, RALGAPA1, EIF3K, BCRP8, MAP3K13, HFE, ACAA2, KCNB1, STK32B, HM13-IT1,
GHITM, CARMIL2, KCNA6-AS1, ELFN1-AS1, FASN, MATN1-AS1, PPARD, AHSA1, ENO1-AS1, LINC03034, UQCRH, ENSG00000255121, AC084398.2, ENTPD4, CD46P1, NASP, GALK2, EPHA2, TUBA4A, LINC02321, TPX2, PUSL1, AC127496.5, HIKESHI, ASF1A,
DISC1, GNE, HAS2, C19orf38, NME9, AC121338.2, ZNF818P, ANKRD52, BLOC1S6, MIR6860, ENSG00000224807, ENSG00000280151, AC004233.3, PITX1, AK1, C10orf95-AS1, HK2-DT, TUBA4B, AC145285.6, QTMAN-AS1, LSM11, SHMT1, CHKB, SLCO1A2, RNU4-1,
H4C16, LINC00628, DMC1, FDX2, RPS15, AC078980.1, PRPF40A, ENSG00000255136, MGLL, ENSG00000275693, AP001412.1, IGF2BP2, LAMTOR2, SACK1F, SNHG32, LOC105373888, CAP1P2, SSR3, CHIC1, SEZ6L2, PFN3, EMC4, PDGFC, RINT1, ENSG00000224032,
TNIP2, AC015819.2, UGT1A4, SLC48A1, ENSG00000231703, TMEM183A, ARMH4, AC084125.1, HSD17B12, HMGXB4, CSRNP1, MYD88, ENSG00000268790, NAT14, LOC105369595, TRIM41, MIRLET7I, GINM1, ANO8, MYC, NOP2, ENSG00000224647, EMC2, HOXA4, LINC00165,
PANO1, FZD7, MAP3K10, RUVBL1, ZZZ3, YBX1, ARHGDIA, CMPK2, GFPT2, ENSG00000212978, DHX38, SLC39A13, AC005342.1, SLC39A3, FAM219A, ENSG00000249249, S100A5, ENSG00000250309, KCNMA1, GTF2F1, NDUFA11, ARID3A, SNORA67, LRG1, SH3BP5,
FMNL3, MSC-AS1, LINC02003, MDGA2, CDKN1B, ZNF205, AC006238.1, GPR143, LINC01909, ZNF747-DT, AADAT, DENND6B, AC004825.2, PLEKHO1, BATF, BCAS3, ENSG00000250222, MUS81, AL034374.1, PELO, CMTM4, CELF6, CFAP57, ARPC5L, SERPINA4,
FOXF1, RASGEF1B, ENSG00000281938, SMARCC1, POU6F1, SATB1, CATIP-AS1, LINC02608, KHDC1, KLHL10, ENSG00000256966, ZNF146, UBE2W, CROT, GPHN, SELPLG, CDC27, NLGN1, FXYD6-FXYD2, ACTN1, LOC105372705, CPLANE2, ADAP2, POU3F2, RNU1-78P,
REG3G, AGRN, DYNC2I2, IL4R, SLC66A3, IGFBP3, ARRDC3-AS1, CTBP2, SERPINA1, MIR6784, MIR1208, ENSG00000236216, SNHG1, RN7SL832P, SLC35G2, ZNF225-AS1, MRPL55, LMAN1, SFN, YJU2B, PREPL, GRK2, RAP2A, ARHGEF40, CORO2A,
AF129408.1, MIR762HG, CADM3, ATG14, ZNF211, RCBTB2, TMCC1-DT, CERK, PI4KA, GLOD4, RPL23AP79, ANKRD27, ESPNL, CCAR1, TSLIG3B, ENSG00000259943, LIPE, ENSG00000238058, GCSH, RPS6KA3, HOXA6, RAB26, MS4A14, PLIN5, MAP3K5,
ZC3H13, ATP2A1, RHBDD3, PANK3, HPCA, DCAF16, AL390860.1, TRDMT1, VPS41, STX6, TRMT10B, ENSG00000225760, MYCBP, ZNF148, CYP51A1-AS1, ZFP69, CELSR3, C19orf53, SLC45A4, MTA1, SMAD6, MIR130AHG, DPP10-AS1, ENSG00000279803, ANTXR1,
SPACA6, ENSG00000245904, ZHX2, IL18R1, FAAP20, ENSG00000257921, NUDT1, ZC3H8, TRAPPC6A, HP1BP3, ANKS3, TMEM116, HLTF-AS1, PRKRA, CLPTM1L, MTHFD1, CAV2-DT, LTN1, MPDZ, SPP1, PCNX1, ETS1, CASD1, MARCHF5, NHERF1,
LINC01460, LGALSL, YIF1A, B4GALT7, APOBEC3C, CCNT1, MAG, SCAP, ENSG00000259425, AC011445.1, COL18A1-AS2, LRRC74B, KDM5B, RALBP1, SPINT2, LINC01194, UNC93B1, AC079171.1, MAN2A1, LOC105376805, DSP-AS1, TNFRSF11B, BCL10, ZNF850-DT, UTP14A,
PHF21B, RELA, LOC102724023, EIF2B3, AC135279.4, MIR4284, ENSG00000258569, FCHO1, AL158152.2, AK4, CCDC61, SCRN3, DNAJB11, PCNX4-DT, EXOC6B, PRPS2, DNAJB5-DT, FLRT2-AS1, ENSG00000242440, DDX3X, ENSG00000261821, ANKRD13A, SURF4, CEBPB-AS1, SEC62,
TNFSF9, LINC00685, DCXR-DT, EBAG9, CPEB1-AS1, RBMX, CENPO, CSRP2, TOMM40L, ZBTB41, ECHS1, SLC25A1, PTEN, SOX21-AS1, PLAA, OSBPL5, MIR1253, NAPSB, VAX2, ANKRD13C-DT, G2E3, ERCC6L2, ENSG00000256237, PCED1A, TIAF1,
CHRNB1, ZNF277, ENSG00000272663, ENSG00000231294, ZSCAN31, LRP4, TMEM145, WIPF2, ZNF875, AC124045.1, LANCL2, MVD, SPATA6L, RNVU1-22, MRPS22, AL590787.1, TMEM59, ENSG00000259251, NPLOC4, KNL1, PARP11, ENSG00000260565, PPAN-P2RY11, DENND1A, RPS28P5,
SOX18, AOPEP, VCAM1, CROCCP3, TOM1L2, MSL1, ZBED8L, CBLN1, LANCL1, PRR5, PSMD11, ENSG00000163602, LIN37, ACAD8, ARHGAP40, ZNF239, ITPR2, PAK3, TMEM120B, TOR3A, CEMIP, DEF6, ENSG00000258101, LINC01602, GNG2,
GSTA4, SETBP1, LOC100505942, EFNA1, SNRNP27, IL17RC, PRKCSH, LRRC41, AC140118.1, KCTD3, FAM88B, RN7SL391P, SRRM5, RPL31, ENSG00000279613, ASB7, TRPV3, NUP50, CYP2E1, C4orf33, ITGAV, ENSG00000280155, LIN28B-AS1, BRSK1, RTN4R,
RPS10-NUDT3, RPRD2, PTCD3, NOXA1, AP003419.2, ENSG00000218617, PIM1, TMEM138, ENSG00000253633, ENSG00000260093, MPG, SMC1B, DAPK3, IGLV1-47, EMC3, SLC25A29, HMGB3P22, SIRPB2, CCNQ, PLAGL1, AC003102.1, ENSG00000273677, ENSG00000241913, SH3RF2, TBC1D8-AS1,
LRRC57, TMEM65, ENSG00000278953, PCBD1, AL359880.1, ENSG00000236281, APOC3, SLC26A1, MAPK1IP1L, ENSG00000244479, CWF19L2, INPPL1, LINC02056, ENSG00000279673, KRT17, TUBA3FP, FIBP, HTT-AS, ENSG00000282836, COL6A2, ENSG00000228782, TIMM17A, NPR1, ENSG00000235189, RASA3,
ATP6V1C1, DRAP1, EPC1, AC005828.3, PATL1, RBL1, UBASH3A, DDHD1, SSU72, RNF38, TAF1, LINC01607, HIGD2A, NHERF2, SPDYC, HASPIN, MYBL2, ENSG00000236514, LINC01531, RTKN, MIR449C, ENSG00000204685, TNFRSF21, MFSD2A, ENSG00000239445,
CDKN1A, SPEF2, ACAD10, AP002478.2, CCDC9B, MASTL, AKAP1-DT, KLF5, WBP1, TSKU, ENSG00000260927, DMTF1-AS1, THAP6, WDR41, ENSG00000273155, NAPSA, NDRG4, BRF2, GSE1-AS1, CAB39L, TSC22D1-AS1, SLC16A6, CD2AP, PLEKHG2, FOXJ1,
NKIRAS1, TMEM181, ZBTB7C, MTCO1P12, ENSG00000256377, TXNRD3, RAET1E, LINC01347, EHD4, LCE1B, WASL, TLCD5, UBA6-DT, ZDHHC12, MRPL54, SEMA4C, TUBB3, MYH10, AC099681.2, AC008406.3, NOP9, ENSG00000233509, KAT2B, SOS2, TMED5,
VPS13A-AS1, RNY3, ENSG00000261437, SNORD2, RNF185, CPB1, POLRMT, ENSG00000235214, DMAC2, LINC00933, AC010542.4, RFNG, ENSG00000269476, ENSG00000256007, SAAL1, ZGLP1, ENSG00000230021, RPGR, PRDM10, TMC7, ENSG00000255507, LINC01431, ZNF441, RBAK, PEBP4,
VPS54, PSD4, SLC35F6, PNPT1, GLRA3, DLG3, EYA3, SDCBP2-AS1, ANKFY1, PER2, GOLGB1, SKP2, ENSG00000064489, TTC8, ARHGAP21, PLA1A, HIC2, RAPGEF5, ENSG00000270136, YAP1-DT, DPEP3, ENSG00000261227, ZRANB2-DT, CCDC102A, TMEM87B,
TMEM209, TGIF2-RAB5IF, CD38, ZNF697, FYRD1, MTAP, DHRS1, RBMS2, TUBA3C, CDK9, PUS7, ENSG00000280217, SHROOM2, SETD1A, CAPN8, ZNF227, NTRK1, STEAP3, DYNC2H1, MTMR14, ARFRP1, LINC00667, C8orf44, NSDHL, BORCS5,
MT1X, MYBBP1A, ENSG00000261420, IPO9, PMS1, MORN2, METTL4, ANTXRL, PDZD4, DDIT4-AS1, MALL, AC021594.2, TRMT2B, BMAL1, TERC, ENSG00000223475, PPP1CC, NSUN4, AP000892.1, TEAD2, ZNF607, SCAF4, ZAR1L, AP003900.1, ERICH6,
M6PR, LOC124902108, RHCE, CYB561, AP000487.2, DOK5, PSMD7-DT, CLDN4, ENSG00000263809, ZNF181, SSC4D, ENSG00000261800, R3HCC1L, GTPBP2, LOC388282, ENSG00000268711, SNORD46, FOXH1, SRMS, LYAR, ENSG00000274930, CCDC140, C14orf119, ENSG00000237279, TUBA1A,
AC008738.1, AL136301.1, ART1, PARVG, MECOM, CDC25A, TBCCD1, ARHGAP45, CX3CL1, ENSG00000270872, GNB1, A2M, RPL32P3, ZMYM4, RCL1, CD248, TTC19, AC010319.3, ELP1, NKD1, SET, DCTN4, SPRY3, POLR2L, ENSG00000279601,
TCF7, LOC100996660, LNX2, AC104129.1, TRAF3, PRMT8, AVEN, ENSG00000218198, ATXN7L2, ENSG00000224916, HLA-DRB5, ATF2, CRYZL1, NEK9, GOLGA1, GLUL, MID1IP1, SLPI, LINC01929, TMEM129, UGDH-AS1, PANK1-AS1, KNSTRN, TRPC3, ENSG00000279744,
ACOT2, RRAS, DHTKD1, PLPPR5, ENSG00000230866, ENSG00000230373, AL645608.1, ACSF3, ENSG00000235151, AHRR, NACAD, LINC02175, ERVE-5, LYRM1, LINC02356, AL353622.2, SAP130, HDLBP, STEAP2, FGF12, FZD2, EPAS1, MRTFA, PPP4R2, VTRNA1-1,
TM9SF2, ENSG00000249237, MRPL44, C16orf46, BTNL8, CERT1, ENSG00000267322, PRAG1, ZNF10, PPAT, CUL7, ESD, ENSG00000267570, MMP11, ENSG00000255513, GTPBP1, AP1B1, ENSG00000251535, UBE2D1, L34079.2, ANGPTL2, SGPP1, AL627171.1, PIK3CB, ENSG00000263934,
ELAVL2, TIGD7, CYSTM1, USP20, SLC30A10, RAB11B, GOLGA3, OVOL1, COL24A1, ENSG00000253563, AL590705.1, PPP2R3A, PIGC, AC007663.4, AL138895.1, LOH12CR2, TSPAN4, CASP4, PRKX, KIAA1614, RBFOX3, APOF, GRIA3, NUP133, GTF2A2,
TENT5B, ENSG00000224128, ENSG00000230910, SLC25A14, QTRT1, LRRC59, DENND4A, OSCAR, HDAC2, SCAF1, RBM33, FANCA, UFD1-AS1, RAD50, AC090260.1, LDB1, ANKRD16, PRDX4, FARS2, EPN3, SALL2, TMEM94, AC008063.2, ENOSF1, AL080251.1,
NLRP12, MAN1A2, AC010336.1, FBXW4, SP100, PHIP, MTF2, DRC4, AMDHD1, SLC25A27, ATP8B2, PPP2R2A, ENSG00000237601, CCDC14, CITED1, SDAD1P1, PPID, ENSG00000279775, EFNA2, LRIG1, AC079305.1, INHBC, EIF3I, NKTR, TC2N,
Z94721.1, BOLA3-DT, SYCE2, UBE3D, ENSG00000278962, ENSG00000234076, AC003043.1, SEMA3B, HAL, MIR5690, MT-ND5, POC5, PHF20, NOAZFP, PGAP2, ITPK1, ERH, CD2BP2, CERS6, AL022157.1, AL135818.1, RHEB, AAGAB, ARL6IP6, TMX4,
ENSG00000232504, VMA12, ENSG00000281741, RNVU1-3, ARL10, AC024909.1, C14orf132, ME1, POLA1, SDHAF4, ENSG00000227398, OLR1, FAM117A, TBCC, SDHB, STK32C, ARHGEF26, ZBTB12, AP3B1, DUS1L, RFXANK, ZNF195, ELK3, WDR31, LOC101928881,
JMJD4, MIR3124, CARM1, RNA5S12, MRS2, HSPB7, RAB4B, INTS14, CFAP276, CCDC69, SPAG9, GMFG, TNFAIP1, SNORD115-12, PRKCH, ACTR10, AC100835.1, NCAN, ENSG00000253695, LINC01003, CYB5R2, MROCKI, PKD1P6, ENSG00000225885, TEAD3,
PACSIN1, VWA3B, AC002091.1, ENSG00000224367, ENSG00000283143, RNF149, PHC2, PPP2R1B, TEN1, MIR23A, TPI1, PIBF1, TRAM1, CLDN12, TMEFF1, CHST11, PKIG, TICRR, TMX3, ROBO1, PRSS27, AC123912.2, SPOP, WNT6, UCHL3,
MTMR2, MED12, AC104653.2, ALCAM, GLYR1, STK11, GPER1, LOC105370777, COG3, B3GAT1, AC074032.1, MAOA, KHDRBS1, DCAKD, NR4A2, ZNF561, SAMTOR, LCN8, LOC100287290, C1orf210, MARVELD1, ENSG00000263585, LOC105372441, ZNF416, MIR3681HG,
CAMLG, TSPAN13, PRSS42P, ENSG00000280247, ENSG00000171714, MRPL22, EEF1A1P23, C1orf52, ARFGAP3, ERCC3, PVT1, SLC25A48, RGS6, ENSG00000249540, SMYD5, PBLD, KLHL42, IGSF9, PNRC1-DT, FRG1, ENSG00000283156, F11, MARCHF9, AC008035.1, ASB1,
PRRC2B, KATNAL2, BTD, PLEKHG4B, MYO1C, ZNF781, NF1, CRTC2, RNU1-88P, FN3KRP, SDHAP1, CROCC, LHFPL2, DIXDC1, PFKFB3, EEF1G, MRPL20, UPF3A, HMGN2, HEBP1, NOL9, SOD1, PDYN-AS1, MCTP1, UBE2Z,
TRIB2, SNAP47, RRAGA, UBTF, DENND4C, CFL1, RBM22, PCDH10, GRIPAP1, ENSG00000236008, ENSG00000260404, ADAM11, ENSG00000267340, NFE2L2, NSFL1C, AC092807.3, ABI3, LINC01144, AC245014.3, ENSG00000213160, LRRFIP2, YRDC, SNHG8, HLA-DRB1, RPL7AP47,
MAPKAPK2, ANKRA2, IL21R, ZNF888, PPT2-EGFL8, ZNF644, SNW1, KLF2, CTRB1, MIR6797, ENSG00000259164, UXT-AS1, CTNND1, TRAJ7, TBC1D16, PGAM5, PPP1R3E, FERMT3, SCARA3, ENSG00000279161, NOP58, ENSG00000257718, LGALS3BP, CNIH2, SAMD8,
BRD10, CELSR1, RHOD, ADCY2, STRA6, DHX16, ENSG00000229927, SNHG7, FLYWCH1, RNF220, MIR4470, TFDP3, TMPRSS6, KNTC1, PCMTD2, ZFHX3-AS1, FNDC3A, ANXA8L1, CTSV, ZBTB18, ENSG00000271849, RDH13, PSME3IP1, MMEL1, AC092667.1,
CTSH, AP003555.1, SEC14L5, GK5, LINC03109, MFSD12, PBX1, ENSG00000253390, PIP4P1, ABCG2, DDA1, VPS4B, NKIRAS2, AL158835.2, AC068790.6, AC092068.2, DUSP19, RWDD3-DT, ENSG00000235200, STRADA, BAALC, NAB2, TNNC1, GNPDA1, ARL14EP,
ENSG00000237499, IFITM10, TMEM143, RGCC, ABHD13, MORF4L1, PHYKPL, NR1I3, ENSG00000279781, ENSG00000254966, SPEG, ENSG00000253959, ENSG00000226945, LOC100287148, LRRC1, GALC, MIR320A, LINC01748, CIAPIN1, NUP35, EID2, MAHAC, ENSG00000236018, PINLYP, RP9,
MCCC1, PELO-AS1, PPT2, ENSG00000272645, PDCD6, CDC6, DENND11, SEC61G, ACSM1, ZDHHC21, SPI1, HDAC11, NBEA, AC079949.2, UPP2-IT1, CDPF1, OMA1, COMMD6, ZMAT2, STEAP2-AS1, SNORA13, ELOVL6, PATL2, KNOP1, ZNF594-DT,
FLJ33534, MRI1, GOT2, UQCC5, LINC00964, SAMD4B, CALB1, RC3H1-DT, SLC6A17, IFI16, TAOK1, ENSG00000230641, AP000547.3, ZCCHC17, GIPC2, DENND2C, GNL3, RPL3, SLC68A1, ENSG00000269749, FOSL2, SNHG11, PAXIP1, RELT, TESMIN,
AGXT, PSMD1, CLDN23, QSER1, RASSF1-AS1, PIGL, PAQR9, HERPUD2, FRMD3, MIR4309, LIG1, MAPKAPK5, LINC00896, SPNS2, FBXL8, PAPSS1, COMT, SMC2, ENSG00000260514, CDK11B, SMAD1, ENSG00000224322, DAZL, DHH-AS1, ADAMTSL1
